Gene list: Herpes simiae (B virus)
Species: Homo sapiens
Database: Enrichr library Rare Diseases AutoRIF ARCHS4 Predictions
Set type: genes associated with a disease
Resource: https://amp.pharm.mssm.edu/geneshot/

Genes (200):
ITM2B, PARP10, HLA-B, IRF5, GBP2, LITAF, ARAP1, ACSL1, SELPLG, EHD1, HLA-DRB1, FCGRT, NPL, ADA2, STX11, THEMIS2, ARID5A, CYTH1, TRAF1, PTPN6, TNFAIP8, ICAM1, CYTH4, TNF, TCIRG1,
PLEKHO1, TMBIM1, NFKB2, RAB7B, PTAFR, SECTM1, FTL, C5AR1, ADGRE2, FGR, BCL3, WAS, MX2, TNIP1, FCER1G, FLVCR2, IRF1, SLC2A6, STXBP2, TAP1, SIGLEC9, APOBR, GPSM3, LILRB2, CD68,
GM2A, IL27, OGFR, IFI30, EMILIN2, CTSZ, HLA-A, SPI1, AQP9, STK40, RELB, MSC, CYBA, IL6R, EFHD2, TOM1, LSP1, MYO1G, NFKB1, UNC93B1, SBNO2, PILRA, CTSD, TNFRSF14, SLC15A3,
CMKLR1, FERMT3, TLR2, ZC3H12A, TBXAS1, CCRL2, CTSH, TMEM127, LILRB5, MGAT1, SLAMF7, SOCS1, TYROBP, ACP5, TLR8, CREG1, ADAM8, PLCB2, OSCAR, TSPAN33, GPR132, MYO9B, LGMN, VASP, CYP27A1,
PFKFB3, LGALS9, RNF19B, CAPG, PARP12, CD53, ARHGAP45, FOLR2, SLAMF1, MAN2B1, VAV1, CTSB, SRC, LAPTM5, CD14, SQOR, LRRC25, PIM3, KCNQ1, ARRB2, AOAH, NFKBIE, HCLS1, LILRB3, TYMP,
NCF2, CEBPB, SUSD6, C1QC, MMP19, AMPD3, CSF1R, CXCL16, VSIG4, DHX58, CCR5, RNASE1, NPC2, PIK3R5, IL10RA, STAT6, CD4, MMP9, IL1RN, ARPC1B, MOB3C, ARHGAP27, RASSF5, SHFL, ARHGAP4,
NIPAL4, SPHK1, TNFAIP2, NOD2, ADORA2A, C1QA, LILRB1, TICAM1, HCK, PPM1M, CTSS, SIRPA, TPP1, RIN3, ARHGAP30, ITGAX, IFNGR2, GPR84, GMIP, NINJ1, RHOG, LCP2, TNFRSF1B, PIK3AP1, SIGLEC1,
NCF1C, APOL3, PLEKHO2, STAB1, PPP1R18, LYN, LILRB4, SLC43A2, CD163, WIPF1, LILRA6, GRAMD1A, CCL3L3, NCF1, PSAP, FMNL1, PLAUR, C3AR1, IL10, SOCS3, CCR1, CD274, RPS6KA1, GRN, PRKCD
